Set: XRCC6
Organism: Homo sapiens
Source: Harmonizome dataset MSigDB Cancer Gene Co-expression Modules
Set type: co-expressed gene
Association: gene-gene associations by co-expression of genes across collections of microarray samples
Measurement: gene expression by microarray or RNA-seq
X-ray repair complementing defective repair in Chinese hamster cells 6. The p70/p80 autoantigen is a nuclear complex consisting of two subunits with molecular masses of approximately 70 and 80 kDa. The complex functions as a single-stranded DNA-dependent ATP-dependent helicase. The complex may be involved in the repair of nonhomologous DNA ends such as that required for double-strand break repair, transposition, and V(D)J recombination. High levels of autoantibodies to p70 and p80 have been found in some patients with systemic lupus erythematosus. [provided by RefSeq, Jul 2008] (NCBI Entrez Gene Database, 2547)
Link: http://www.broadinstitute.org/gsea/msigdb/cards/MORF_G22P1

Genes (192):
ACLY, ACP1, ANAPC5, ANP32B, AP1B1, AP2M1, AP3D1, ATP1B3, ATP5F1A, ATP5MC1, ATP5MC3, ATP5PO, ATXN10, BAG6, BTF3, BUB3, CBX3, CCT2, CCT3, CCT7, CDC123, CDC37, CDV3, CHD4, CLIC1,
CLNS1A, COMMD4, COX4I1, COX5B, COX6B1, COX7C, CPSF6, CSNK2B, CTBP1, CTDNEP1, DDX49, DEK, DHX15, DHX9, DRG1, DYNLL1, EID1, EIF3B, EIF3C, EIF3D, EIF3G, EIF3H, EIF3I, EIF3K, EIF3M,
EIF4A1, EIF4G2, EIF4H, ELOC, ERH, EXOSC8, FAM168B, FAU, FBL, FUS, GANAB, GDI2, GPN1, H2AZ1, H2AZ2, HADHA, HDAC1, HDGF, HMGN1, HNRNPA1, HNRNPA3, HNRNPC, HNRNPD, HNRNPM, HNRNPUL1,
HSP90AA1, HSP90AB1, HSPD1, IDH3B, IFT25, ILF2, IMPDH1, JTB, KARS1, KHDRBS1, LSM2, LSM7, MAEA, MCM7, MDH1, MRPL23, MRPL9, MYL6B, NACA, NAP1L1, NARS1, NDUFAB1, NDUFS3, NDUFS4, NDUFS5,
NDUFV1, NDUFV2, NONO, NPM1, NSA2, NUCLEOLIN, NUDT1, NUP62, PABPN1, PARK7, PCMT1, PCNA, PDIA6, PES1, PGK1, PHB2, POLR2I, PPM1G, PRMT1, PSMA4, PSMA6, PSMB1, PSMB3, PSMB7, PSMD4,
PSMD8, PSMG2, PTBP1, PUF60, QARS, RAD23A, RAN, RBM14, RBM4, RBMX, RNPS1, RPL14, RPL24, RPL26L1, RTRAF, SAMM50, SAP18, SDHB, SET, SF3A1, SLC25A3, SLC7A5P1, SMC1A, SNRNP200, SNRPA,
SNRPB, SNRPB2, SNRPC, SNRPD2, SNRPD3, SNRPE, SNX3, SRP14, SRP9, SRSF2, SRSF3, SRSF9, STARD7, STRAP, SUMO2, SUMO3, TARDBP, TCP1, TOMM20, TRA2B, TRIM28, TRMT112, TTC1, TUFM, TXNL4A,
U2AF1, UBA2, UBE2I, UBE2L3, UQCRB, UQCRFS1, UQCRH, USP22, UTP18, VDAC2, WBP11, WDR1, XRCC5, XRCC6, YBX1, YWHAQ, ZNF207
